# methionine synthase activity

Organism: Sus scrofa
Source: Gene Ontology annotations
Aspect: molecular function
Evidence codes: IBA biological aspect of ancestor; IEA electronic annotation

Catalysis of the reaction: (6S)-5-methyl-5,6,7,8-tetrahydrofolate + L-homocysteine = (6S)-5,6,7,8-tetrahydrofolate + L-methionine.

Genes annotated directly (1):
- MTR (5-methyltetrahydrofolate-homocysteine methyltransferase): enables, IEA; IBA

Identifier: GO:0008705
Synonyms: 5-methyltetrahydrofolate-homocysteine S-methyltransferase activity; cobalamin-dependent methionine synthase activity
Parent terms: is a S-methyltransferase activity
